# adenosylmethionine decarboxylase activity

Organism: Candidozyma auris
Source: Gene Ontology annotations
Aspect: molecular function
Evidence codes: IEA electronic annotation

Catalysis of the reaction: S-adenosyl-L-methionine + H+ = S-adenosylmethioninamine + CO2.

Genes annotated directly (1):
- CJI97_000433: enables, IEA

Identifier: GO:0004014
Synonyms: adenosyl methionine decarboxylase activity
Parent terms: is a carboxy-lyase activity
